Organism: Homo sapiens
Source: Harmonizome dataset GO Biological Process Annotations 2023
Set type: biological process
Association: gene-biological process associations from curated gene annotations
Measurement: association by literature curation

Genes (8):
RAB11A, SGSM3, RAB5C, RAB5B, COMMD1, SORT1, RAB35, USP6NL

Set: plasma membrane to endosome transport
Transport of a vesicle from the plasma membrane to the endosome. (Gene Ontology, GO_0048227)
Link: http://amigo.geneontology.org/amigo/term/GO_0048227
